# regulation of cytoplasmic translational fidelity

Organism: Bos taurus
Source: Gene Ontology annotations
Aspect: biological process
Evidence codes: IEA electronic annotation

Any process that modulates the ability of the cytoplasmic translational apparatus to interpret the genetic code.

Genes annotated directly (1):
- AARS1 (alanyl-tRNA synthetase 1): involved in, IEA

Identifier: GO:0140018
Parent terms: is a regulation of translational fidelity; is a regulation of cytoplasmic translational elongation
